Pathway: Suprofen Action Pathway
Species: Homo sapiens
Database: SMPDB, Enrichment Map gene sets
Identifier: SMP0000101

Genes (29):
AKR1C3, ALOX12, ALOX12B, ALOX15, ALOX15B, ALOX5, CBR1, CYP2B6, CYP2C8, CYP2E1, CYP2J2, CYP2U1, CYP4A11, CYP4F2, CYP4F3, CYP4F8, EPHX2, GGT1, GPX1, LTA4H, LTC4S, PLA2G4B, PRXL2B, PTGDS, PTGES,
PTGIS, PTGS1, PTGS2, TBXAS1
